Organism: Homo sapiens
Source: Harmonizome dataset GeneRIF Biological Term Annotations
Set type: biological term
Association: gene-biological term associations from literature-supported statements describing functions of genes
Measurement: association by literature curation

Genes (200):
ABCA12, ABCC8, ABHD5, AGO2, AGTR1, AKAP9, ALK, AMBP, APOBEC3C, APOBEC3G, APPL1, AQP12A, ATXN2, ATXN2L, AZU1, B3GAT1, BDNF, BGLAP, BLOC1S2, BMP2, BPIFA1, CAMP, CARHSP1, CASC3, CASP3,
CBX4, CCAR1, CCL2, CCL5, CCN2, CCR5, CD207, CD28, CD2AP, CD44, CDKN1A, CEBPE, CELF1, CFTR, CHGA, CKAP5, CMKLR1, CNBP, COL4A3, COMT, CPEB1, CRISP3, CTLA4, CTSG, CXCL10,
CXCL8, CXCR1, CXCR2, CXCR3, DDX6, DEF6, DISC1, DMPK, DNAJB6, DYNLL1, EIF2AK2, EIF2S1, EIF3G, EIF4A3, EIF4E, EIF4EBP1, EIF4ENIF1, EIF4G1, ELANE, ELAVL1, EWSR1, EXOC2, F9, FCN1, FGF2,
FLG, FMR1, FUS, FYN, G3BP1, G3BP2, GAD2, GC, GCK, GFI1, GMIP, GNLY, GRSF1, GYG1, GZMB, HBA1, HDAC6, HNRNPA1, HNRNPA2B1, HSF1, HSF2, HSP90AA1, HSPA4, HSPB1, IGF1,
IGF2BP1, IL2, IL4, IL5, ILF3, INS, ITGAL, ITGB2, ITK, KDM1A, KHDRBS1, KIF3C, KPNA2, LAMP1, LILRB5, LSM14A, LYN, MAEL, MALAT1, MAP1B, MAP1LC3A, MAPK1, MAPK14, MAPT, MEX3B,
MMP25, MMP9, MYH9, MYO5A, MYRIP, NCS1, NET1, NUCB2, ORAI1, PAK1, PCBP1, PFN1, PIK3CG, PIN1, POMC, PQBP1, PRF1, PRMT1, PROM1, PRTN3, PSEN1, PTPRN, RAB10, RAB27A, RAB3D,
RANBP2, RAP1A, RAP2A, RETN, RPS6, S100A9, SAMD9, SCG2, SHANK1, SLC17A9, SNAP23, SND1, SOD1, SOD2, SPAG5, SPATS2L, STAU1, STAU2, STIM1, STOM, STX11, STX7, STXBP2, STXBP3, SYNCRIP,
SYT2, SYTL1, SYTL2, TAC1, TAF15, TARDBP, TDRD3, TGM2, TIA1, TIAL1, TNF, TNPO1, TNPO2, TPSAB1, TRAF2, TRDMT1, TUG1, UNC13D, VAMP2, VCP, VPS33B, VWF, WNK1, YWHAQ, ZBP1

Gene set: granules
